Organism: Homo sapiens
Source: Enrichr library Enrichr Users Contributed Lists 2020
Set type: gene lists contributed by users
Resource: https://maayanlab.cloud/Enrichr

Genes (231):
AAK1 ADAMTSL2 ADRA2B AFF1 AFF3 AKAP9 ALPK2 ANKRD23 AP3B1 ARID3A ATAD1 ATP6V1B1 ATRX BMPR1A C1QTNF2 C2CD3 C8A CABLES1 CAMLG CARD14 CCDC81 CCDC85A CCT4 CDKAL1 CELSR1
CFDP1 CHORDC1 COL11A1 COL16A1 CRISP1 CWC25 CYC1 DCBLD2 DEF6 DGKZ DHX33 DMP1 DNAH5 DNAH9 DOCK10 DOCK7 DOCK8 DTX3 EFCAB8 EFTUD2 EPHA3 EPHB6 EPHX2 ERCC6 FAM193B
FCGBP FMN2 FOXM1 GK2 GLI3 HEPACAM2 HEXA HHIP HIVEP3 HOOK1 HOXD3 IFIT3 IL36RN KCNK16 KIAA1671 KIF1B KLHDC7A KRT75 KRTAP9-2 KRTAP9-3 KRTAP9-4 KRTAP9-6 KRTAP9-7 KRTAP9-8 KRTAP9-9
LILRA1 LILRA2 LILRA3 LILRA4 LILRA6 LILRB1 LILRB2 LILRB5 LRP1 LRRC30 LRRIQ1 MAML2 MAP3K1 MAP3K4 MASP1 MED18 METTL2A METTL2B MMRN1 MUC3A MUC3B MUC5AC MUC5B MUC6 MYBPC1
MYH10 MYH6 MYLK MYO16 NAA25 NANS NF1 NIPAL2 NLRC5 NOTCH2 NR1H2 NRP2 NSD1 OR2D2 OR2L2 OR2L3 OR2L5 OR2L8 OR52K1 OR52K2 OSBP OTOF P2RX2 PAPPA2 PCBP1
PCDHB13 PCDHB8 PCM1 PDE4DIP PI16 PIGL PIK3C2G PLA1A PLXND1 POM121L12 PPP1R12A PPP3CA PRR14 PTGER4 PTPN5 PUM1 RABGAP1 RABL2A RABL2B RAD50 RAD54L RASL11B RBM12 RBM42 RECQL4
RFWD3 RIOK3 RNF133 ROBO1 RPS6KC1 RTEL1 SACS SALL3 SAP130 SEMA4F SETMAR SH3RF1 SH3RF3 SHARPIN SI SIGLEC10 SIGLEC11 SIGLEC14 SIGLEC16 SIGLEC5 SLC16A14 SLC16A9 SLC2A13 SLC35A4 SLC44A3
SLC6A12 SLC6A17 SLC7A4 SLC9A3 SMG6 SMG8 SND1 SPATA7 SPNS1 SPOCK1 SPRED1 SQLE SRCAP SSH1 SSH2 SVEP1 SYNE2 TACC3 TANC2 TAX1BP1 TDRD9 TEX15 TJP3 TLR4 TNN
TOMM40 TRAF7 TRIM37 TRPM3 TRPM7 TSGA10IP UBASH3A UGT2A1 UGT2B10 UGT2B11 UGT2B15 UGT2B17 UGT2B28 UGT2B4 UGT2B7 ULK1 UNC45B USH1C USP28 USP34 VAV3 VGLL2 WDR87 XPC ZFHX3
ZGPAT ZNF317 ZNF354C ZNF398 ZNF800 ZNF831

Gene set: Genes mutated in glioblastoma cells U87-MG from COSMIC and CCLE databases
